# L-lysine transmembrane import into vacuole

Organism: Aspergillus nidulans FGSC A4
Source: Gene Ontology annotations
Aspect: biological process
Evidence codes: IEA electronic annotation

The directed movement of L-lysine into the vacuole across the vacuolar membrane.

Genes annotated directly (1):
- ANIA_10338 (putative amino acid transporter): involved in, IEA

Identifier: GO:0090517
Parent terms: is a lysine transport; is a basic amino acid transmembrane import into vacuole; is a L-lysine transmembrane transport
